Organism: Caenorhabditis elegans
Source: Gene Ontology annotations
Aspect: molecular function
Evidence codes: IBA biological aspect of ancestor; ISS sequence or structural similarity; NAS non-traceable author statement

Genes annotated directly (2):
- msh-6 (DNA mismatch repair protein): enables, ISS PMID:12072462
- rfs-1 (RAD51-like protein 1): contributes to, IBA

Complexes and other annotated entities (1):
- BTR double Holliday Junction dissolution complex: enables, NAS PMID:34252074

GO term: four-way junction DNA binding
Binding to a DNA segment containing four-way junctions, also known as Holliday junctions, a structure where two DNA double strands are held together by reciprocal exchange of two of the four strands, one strand each from the two original helices.
Identifier: GO:0000400
Synonyms: Holliday junction binding
Parent terms: is a DNA secondary structure binding
